receptor internalization
Homo sapiens, Harmonizome dataset GO Biological Process Annotations 2015

A receptor-mediated endocytosis process that results in the movement of receptors from the plasma membrane to the inside of the cell. The process begins when cell surface receptors are monoubiquitinated following ligand-induced activation. Receptors are subsequently taken up into endocytic vesicles from where they are either targeted to the lysosome or vacuole for degradation or recycled back to the plasma membrane. (Gene Ontology, GO_0031623)

Link: http://amigo.geneontology.org/amigo/term/GO:0031623
Set type: biological process

Genes (41):
- CAV1 (caveolin 1)
- LDLRAP1 (low density lipoprotein receptor adaptor protein 1)
- RAMP3 (receptor activity modifying protein 3)
- RAMP1 (receptor activity modifying protein 1)
- ACHE (acetylcholinesterase (Yt blood group))
- EZR (ezrin)
- GRIA1 (glutamate ionotropic receptor AMPA type subunit 1)
- GRK2 (G protein-coupled receptor kinase 2)
- SCYL2 (SCY1 like pseudokinase 2)
- DRD2 (dopamine receptor D2)
- RAB31 (RAB31, member RAS oncogene family)
- CXCL8 (C-X-C motif chemokine ligand 8)
- SNX1 (sorting nexin 1)
- CALCR (calcitonin receptor)
- HTR2B (5-hydroxytryptamine receptor 2B)
- CNTN2 (contactin 2)
- HTR1B (5-hydroxytryptamine receptor 1B)
- CAV3 (caveolin 3)
- GRK3 (G protein-coupled receptor kinase 3)
- GRK4 (G protein-coupled receptor kinase 4)
- DRD3 (dopamine receptor D3)
- CXCR1 (C-X-C motif chemokine receptor 1)
- ARRB2 (arrestin beta 2)
- DNM2 (dynamin 2)
- RAB5A (RAB5A, member RAS oncogene family)
- PLD2 (phospholipase D2)
- CALCRL (calcitonin receptor like receptor)
- NEDD4 (NEDD4 E3 ubiquitin protein ligase)
- ADM (adrenomedullin)
- RAMP2 (receptor activity modifying protein 2)
- LMBRD1 (LMBR1 domain containing 1)
- LILRB1 (leukocyte immunoglobulin like receptor B1)
- CXCR2 (C-X-C motif chemokine receptor 2)
- DNM1 (dynamin 1)
- GRB2 (growth factor receptor bound protein 2)
- ARRB1 (arrestin beta 1)
- SNCA (synuclein alpha)
- PICALM (phosphatidylinositol binding clathrin assembly protein)
- ULK1 (unc-51 like autophagy activating kinase 1)
- ACKR3 (atypical chemokine receptor 3)
- CLTC (clathrin heavy chain)
